# negative regulation of collateral sprouting of intact axon in response to injury

Organism: Rattus norvegicus
Source: Gene Ontology annotations
Aspect: biological process
Evidence codes: IEP expression pattern

Any process that stops, prevents, or reduces the frequency, rate or extent of collateral sprouting of an intact axon as a result of injury to an axon.

Genes annotated directly (1):
- Spp1 (secreted phosphoprotein 1): involved in, IEP PMID:15625076

Identifier: GO:0048685
Synonyms: down regulation of collateral sprouting of intact axon in response to injury; down-regulation of collateral sprouting of intact axon in response to injury; downregulation of collateral sprouting of intact axon in response to injury
Parent terms: is a negative regulation of collateral sprouting; is a negative regulation of axon regeneration; is a regulation of collateral sprouting of intact axon in response to injury
Regulates: negatively regulates collateral sprouting of intact axon in response to injury
